# Inhalant Abuse

Organism: Rattus norvegicus
Source: Rat Genome Database disease ontology annotations
Evidence codes: IEP expression pattern

Illicit use of chemicals and products whose vapors can be inhaled to produce a rapid mind-altering effect. Inhalants include aerosols, gases, and volatile solvents that are often inhaled repeatedly to achieve the short-lived intoxicating effect.

Genes annotated directly (1):
- Fos (Fos proto-oncogene, AP-1 transcription factor subunit): IEP PMID:22074881

Identifier: DOID:9003481
Synonyms: Glue Abuse; Glue Sniffing
Parent terms: is a substance-related disorder
